Organism: Rattus norvegicus
Source: Gene Ontology annotations
Aspect: biological process
Evidence codes: IDA direct assay; IEA electronic annotation; ISO sequence orthology

Genes annotated directly (2):
- Bmp10 (bone morphogenetic protein 10): involved in, IEA
- Lmcd1 (LIM and cysteine-rich domains 1): involved in, IEA; ISO

Shown not to apply (1):
- Mir20a (microRNA 20a): involved in, IDA PMID:22182733

Further genes annotated to more specific terms (103):
Mir19b1 G6pd Tomm70 Mir1 Smad4 Twf1 Mir19a Ctdp1 Ppp3ca Mir1a-1 Kcnn4 Mir106a Mir450a1 Zfp418 Mir25 Mir101-2 Parp2 Mtpn Fbxo32 Mir181d Hamp Ccn4 Adra1a Mir208a Cav3
Rock1 Ece1 Becn1 Myocd Adrb1 Mrtfa P2rx4 Pde9a Pak1 Cdk9 Pde5a Nr4a3 Mef2c Gsn Nr3c1 Gata5 Slc9a1 Trip10 Foxp1 Ppard Smad3 Rgs2 Gdf1 Pi16 Rbm10
Errfi1 Edn1 Agt Yy1 Mir145 Mtor Mir24-2 Pparg Lmna Mir142 Igf1 Mlip Atp2b4 Camk2d Rock2 Tnfrsf1b Mir17 Mir199a2 Nfatc3 Trpc3 Trim63 Acacb Adk Sirt1 Mir21
Pin1 Stub1 Jund Ptk2 Fdps Ep300 Prkca Mrgprd Foxo1 Tnfrsf1a Notch1 Slc25a4 Mir19b2 Ppara Adra1b Akap6 Mef2a Ddx39b Akap1 Gsk3b Parp1 Gsk3a Hand2 Glrx3 Rgs4
Mir155 Mir451a Adcy10

GO term: regulation of cardiac muscle hypertrophy
Any process that modulates the rate, frequency or extent of the enlargement or overgrowth of all or part of the heart due to an increase in size (not length) of individual cardiac muscle fibers, without cell division.
Identifier: GO:0010611
Parent terms: is a regulation of muscle hypertrophy; is a regulation of muscle adaptation
Regulates: regulates cardiac muscle hypertrophy
Child terms with annotated genes: positive regulation of cardiac muscle hypertrophy (54); negative regulation of cardiac muscle hypertrophy (50); regulation of cardiac muscle hypertrophy in response to stress (15)
